Gene set: PMC3737193-pone.0070399.s004.docx-0-Supplementary Table S3 Results Of The Microarray Analysis Up-regulated Genes 1
Species: Homo sapiens
Database: Enrichr library Rummagene signatures
Study: PMC3737193
Set type: gene sets mined from supplementary tables of open-access papers
Resource: https://rummagene.com/

Labelled up (44):
AQP9, ARNT2, C1QTNF1, CA12, CCL20, CCL7, CXCL1, CXCL13, CXCL2, CXCL3, CXCL5, CXCL6, CYP27B1, DNER, EREG, IL1A, IL1B, IL24, IL36G, IL6, INHBA, INSM1, MAOA, MCEMP1, MMP1,
MMP12, MMP14, NAMPT, NDP, PDPN, PROCR, PTGES, PTGS2, RETN, SERPINB7, SH3PXD2B, SLC11A1, SLC16A10, TFPI, THBD, TM4SF1, TNIP3, TREM1, VCAN
